Organism: Homo sapiens
Source: GenCC gene-disease validity submissions

Genes (1):
- L1CAM (L1 cell adhesion molecule): definitive (x-linked, ClinGen) PMID:7562969 PMID:9354804; strong (x-linked, PanelApp Australia) PMID:7920660 PMID:8401593

Disease: L1 syndrome
Identifier: MONDO:0017140
